S-adenosyl-L-methionine binding
Aspergillus nidulans FGSC A4, Gene Ontology annotations

Binding to S-adenosyl-L-methionine.

Identifier: GO:1904047
Parent terms: is a cation binding; is a sulfur compound binding
Aspect: molecular function
Evidence codes: IEA electronic annotation

Genes annotated directly (2):
- ANIA_00502 (flavodoxin and radical SAM domain protein): enables, IEA
- ANIA_05711 (ribosome biogenesis protein TSR3): enables, IEA
